Organism: Homo sapiens
Source: Harmonizome dataset Pathway Commons Protein-Protein Interactions
Set type: interacting protein
Association: protein-protein associations from low-throughput or high-throughput protein-protein interaction data
Measurement: association by data aggregation

Genes (449):
AARS1, ABCD1, ACBD3, ACLY, ACOT8, ACTG1, ACTG2, ACTN1, ACTN2, ACTN3, ACTN4, ADAM2, ADK, ADRB2, AFG3L2, AGPAT5, AHCY, AIMP1, ALAD, ALDH18A1, ALDH1L2, ALDH2, AP1B1, AP1M1, AP2B1,
AP3B1, APEH, ARHGAP4, ARHGEF2, ARHGEF7, ATAD1, ATAD3A, ATAD3C, ATG7, ATL3, ATP1A1, ATP1A2, ATP1A3, ATP1A4, ATP2A1, ATP2A2, ATP2A3, ATP2B1, ATP2B2, ATP2B3, ATP2B4, ATP4A, ATP5F1B, ATP6V1A, ATP6V1B2,
ATP6V1H, ATXN10, BABAM2, BAG6, BUB3, BZW2, CALR, CALU, CAMK2D, CAND1, CANX, CAP1, CAPN1, CAPN2, CAPZA1, CARD9, CARS1, CASC3, CAT, CCDC47, CCT2, CCT3, CCT5, CCT6A, CCT7,
CCT8, CDC37, CDIPT, CHAF1B, CHI3L1, CHI3L2, CKAP4, CLN5, CLN6, CLTC, CNOT10, CNOT11, CNOT3, COLGALT1, COPA, COPB1, COPB2, COPE, COPG1, COPG2, CORO7, CPSF6, CPT1A, CSDE1, CSE1L,
CSTF3, CTPS1, CTPS2, CTSD, CUL4A, CUL4B, CYFIP1, CYFIP2, CYRIA, CYRIB, DARS1, DCTN2, DDB1, DDOST, DDX6, DHCR24, DHCR7, DHX15, DHX9, DLST, DNAJA1, DNAJA2, DNAJB11, DNAJC3, DNAJC9,
DNM1, DNM1L, DNM2, DNM3, DOCK8, DPYSL2, DYNC1I2, DYNC1LI2, EDEM3, EEF1D, EEF1G, EEF2, EFEMP1, EFTUD2, EIF3B, EIF3D, EIF3F, EIF3H, EIF4A1, EIF4A2, EIF4G1, EIF4G3, ELMO2, ERGIC2, ERGIC3,
ERLEC1, ERLIN1, ERLIN2, ERP44, ESYT1, ESYT2, EVL, EXOC5, FAF2, FAM133B, FAR1, FASN, FBXL4, FDFT1, FKBP8, G3BP1, G3BP2, GALK1, GANAB, GARS1, GART, GDE1, GFPT1, GFPT2, GHITM,
GMPS, GNA12, GNA13, GNAI2, GNAI3, GNAL, GNAO1, GNAS, GNAT3, GRK2, GRK3, H3C2, HADHA, HADHB, HARS1, HAT1, HEATR3, HLA-A, HM13, HNRNPD, HNRNPH1, HNRNPM, HNRNPR, HSP90AA1, HSP90AA2P,
HSP90AA4P, HSP90AB1, HSP90AB2P, HSP90AB4P, HSP90B1, HSPA13, HSPA6, HSPA7, HSPA9, HSPD1, HSPH1, HYOU1, IARS1, IDH1, IDH2, IKBIP, IKBKB, IKBKG, ILKAP, IMMT, IMPDH2, IPO5, IPO7, IPO8, IPO9,
IRAK1, IRAK2, ITGA4, ITGAL, ITGB2, ITM2B, KARS1, KCTD12, KHSRP, KIF5A, KIF5B, KIF5C, KIR3DL1, KIR3DL2, KLC1, KPNB1, KTN1, LANCL1, LARS1, LCP1, LDLR, LMAN1, LMAN2, LPCAT1, LPCAT2,
LRPPRC, LRRC8C, LSM12, M6PR, MAGT1, MAPK1, MARS1, MCM2, MCM4, MCM6, MCRIP2, MESD, MOGS, MSH2, MTA2, MYC, MYH9, MYO1E, MYO1F, NCAPG, NCKAP1L, NCSTN, NDUFS1, NEK9, NFXL1,
NGLY1, NIBAN1, NLRX1, NOMO1, NONO, NRDC, NSF, NUCLEOLIN, OGDH, OGDHL, OLA1, OPLAH, OS9, OTULINL, PABPC1, PABPC3, PABPC4, PAICS, PALD1, PCBP1, PCBP2, PDCD6IP, PDHA1, PDHB, PDIA3,
PDIA5, PDIA6, PFKL, PFKP, PGRMC1, PHB1, PHGDH, PLAA, PLIN3, PLOD1, PLS1, PLS3, POLD1, PPA2, PPP1CA, PPP1CB, PPP1CC, PPP2CB, PPP2R2A, PPT1, PRKACA, PRKACB, PRKAG1, PRKCD, PRKCSH,
PRKDC, PRMT1, PRMT5, PRR4, PSMC3, PSMC4, PSMC5, PSMC6, PSMD1, PSMD11, PSMD12, PSMD13, PSMD14, PSMD2, PSMD3, PSMD6, PSMD7, PTK2B, QARS, RAB5IF, RARS1, RBBP4, RCN2, RHOC, RNF126,
RNF5, RNH1, RNPEP, RPLP0, RPN1, RPS6KA1, RPS6KA2, RPS6KA3, RRM1, SARM1, SART3, SCAMP3, SCCPDH, SCFD2, SCYL1, SDF2, SDF2L1, SDF4, SDHA, SEC23B, SEC61A1, SEC63, SEH1L, SEL1L, SERPINB8,
SERPINH1, SF3A1, SFXN3, SH3BP1, SLC1A5, SLC25A12, SLC25A13, SLC25A24, SLC3A2, SLC7A5, SMARCB1, SQOR, SRPRA, SSR4, STAT3, STK11IP, STT3A, STXBP2, SUMF2, SUN1, SUN2, SURF4, SYNCRIP, TAB2, TARS1,
TECR, TIMM50, TLR9, TMEM38B, TMEM43, TMPO, TNPO1, TNPO2, TOLLIP, TOR1A, TOR1AIP2, TPP1, TRAF3, TRAP1, TRBC1, TRBV12-3, TRIM28, TRIP13, TUBAL3, TUBB1, TUBB3, TUBB4A, TUBB8, TUFM, TXNDC5,
UBA1, UBA7, UBC, UBE3C, UGGT1, UNC93B1, UQCRC2, USP15, VARS1, VCP, VDAC2, VPS35, WASHC5, WDR77, XK, XPO1, XPO4, XPO7, XPOT, XRCC4, XRCC5, XRCC6, ZMPSTE24, ZWILCH

Gene set: CLGN
calmegin. Calmegin is a testis-specific endoplasmic reticulum chaperone protein. CLGN may play a role in spermatogeneisis and infertility. [provided by RefSeq, Jul 2008] (NCBI Entrez Gene Database, 1047)
Link: http://www.ncbi.nlm.nih.gov/gene/1047
